NFIL3 (nuclear factor, interleukin 3 regulated)
Homo sapiens, ChEA3 tissue library, pancreas

Content: genes co-expressed with the factor in samples of this tissue

Co-expressed genes (300):
ACVR1, CLDN12, EGLN1, JAK1, EFL1, GNG12, CCDC47, SOCS5, IFNAR1, PPP2CB, CD59, GLIS3, GNA13, SUSD6, GOLPH3, ARL8B, IL6ST, BMI1, SETD7, IL1R1, LHFPL2, NR3C1, PALM2AKAP2, EPAS1, ZFAND5,
TMEM167B, FAM47E-STBD1, RAB14, RHOQ, IPMK, NUS1, KLHDC10, NR3C2, DUSP16, EDEM1, IFNGR1, MYO5B, OSBP, KLHL2, RNF19B, TRAM1, UGDH, GCLC, FEM1B, SLC39A14, CTDSP2, ARFGAP3, ACBD3, SRXN1, CSDE1,
ABHD5, BEND7, SEC63, UBE2J1, PRDM4, CGGBP1, TBC1D22B, AL022345.7, XBP1, TNKS2, GABARAPL1, ADORA2BP1, BDKRB2, DCTN4, TAB2, PTP4A1, MEGF9, PRRC1, SH3GLB1, CASP7, RYBP, FYCO1, AFTPH, UBAP1, CYB561D1,
WLS, MYO1B, MTMR6, HIPK1, FNIP2, KIF3B, FAM107B, LYSMD3, USP38, STC1, RRAGA, ZMYND11, SNX18, NBR1, HSD11B1, SCARB2, UBL3, FBXO3, DYNLL2, CLINT1, ATXN1L, RP5-862P8.2, BCL2L2, CPNE3, SAMTOR,
MFSD6, SPIN1, PJA2, SMAD4, MID2, MACO1, PGRMC2, LAMP2, ADGRL4, ZNF317, PPP3CB, YPEL2, GSR, ARB2A, SPTY2D1, TATDN2, EDNRB, SNRK, TRPA1, REG1B, MORF4L1, FHIP2A, GSTA7P, PITPNC1, TMED7,
GIPC2, SEL1L, API5, TBC1D9, JAZF1, PLOD2, ABHD2, RNF185, RAB39B, PLEKHF2, LMBRD1, ILRUN, GOLPH3L, PPP1CB, DYRK3, TAF13, SNX9, PPP1R15B, COBLL1, ACSL4, UFL1, OR2C3, SUCO, TM9SF3, CREG1,
PDCD6IP, CDC50A, KLF11, XPR1, AC073621.2, TAPT1, ALKAL2, SLC7A11, SGMS2, CYP7B1, ATP6V1B2, NCKAP1, PDZD8, PDCD4, LURAP1L, CTSL, ZDHHC2, AFF4, WDR82, AF186192.5, KLHL9, AKR1C1, CLCN3, ZNF697, BCL2L11,
ZNF664, USO1, ZFP28, RP11-554D14.2, ENPP4, ESM1, KDR, EPC2, TPRG1L, CDC50B, SNX10, G3BP2, EIF4B, STAM2, GLS2, ARCN1, SEL1L3, EIF4EBP2, ATRN, INSIG2, PTCHD3P1, TOM1L1, PTPRM, TRAF6, CD93,
LONRF1, RNF103, NFE2L2, SRPRA, AFF1, WASL, RNF6, USP7, SAP30L, JOSD1, CREBL2, VAT1L, ZNF770, KIAA0408, HGF, MRFAP1, NUDT12, MTUS1, RRAGC, EPB41L4B, C2CD4A, UBR3, SGPP1, MYO1D, DENND6A,
ADPRH, SPOPL, LMAN1, CTC-429P9.4, PPP4R3B, EDNRA, AHCYL1, GCG, OXSR1, SLC39A6, NAMPT, MYZAP, PABPC1P4, SLC22A15, SUPT20HL2, C6orf89, FOXO1, SEC24D, SLC9B2, FAM8A1, ECPAS, NPTN, EFR3A, TDH, ARRDC3,
DNAJC6, EIF3L, PTGS2, TGOLN2, FLT1, NIPAL2, PTPRK, RAPH1, PAPOLA, ANXA5, STAT3, MAP7, SYT11, TBC1D23, FAAH2, CPA3, KCNK9, BTRC, MMAA, CHUK, WSB2, ENPEP, CCDC6, GEM, CUL3,
YTHDF3, FEM1C, PITPNA, CPO, SLC31A1, ANKRD13A, ARFIP1, RTL6, AKAP11, PUM2, PTBP3, TGFBR1, GALNT3, PRRX1, KLF10, ZBTB6, GPR27, RCBTB1, MTMR3, UGT2A3, CDK14, SLC10A6, TDP2, THUMPD3, RNF13
